Organism: Mus musculus
Source: Gene Ontology annotations
Aspect: cellular component
Evidence codes: EXP inferred from experiment; IBA biological aspect of ancestor; IDA direct assay; IEA electronic annotation; ISO sequence orthology; ISS sequence or structural similarity

Genes annotated directly (42):
- Cldn3 (claudin 3): located in, IDA (part of epithelial cell of pancreas; part of pancreas primordium) PMID:22275141; ISO; IEA
- Fgf13 (fibroblast growth factor 13): located in, IDA (part of regular ventricular cardiac myocyte) PMID:21817159
- Sptan1 (spectrin alpha, non-erythrocytic 1): located in, IDA PMID:18796539; IDA (part of cochlear outer hair cell) PMID:18796539
- Slc26a5 (solute carrier family 26, member 5): located in, EXP PMID:12584604; EXP PMID:14553901; IDA (part of cochlear inner hair cell) PMID:18796539; IEA; 1 more
- Cldn18 (claudin 18): located in, EXP PMID:22079592; IEA
- Erbb3 (erb-b2 receptor tyrosine kinase 3): located in, IDA (part of early embryonic cell (metazoa); part of trophectoderm) PMID:15306553
- Popdc1 (popeye domain cAMP effector 1): located in, IDA PMID:16188940; ISS; IEA; ISO
- Prickle2 (prickle planar cell polarity protein 2): located in, IDA (part of sensory hair cell; part of saccule) PMID:17376975; IDA (part of sensory hair cell; part of utricle) PMID:17376975
- Anxa9 (annexin A9): located in, IDA PMID:22841549; IEA
- Myo1a (myosin IA): located in, IDA PMID:9933937; ISS; IEA; ISO
- Atp6v1b1 (ATPase, H+ transporting, lysosomal V1 subunit B1): located in, IDA (part of olfactory receptor cell) PMID:18667600
- Iqgap3 (IQ motif containing GTPase activating protein 3): located in, IDA (part of mammary gland epithelial cell) PMID:18604197
- Cldn15 (claudin 15): located in, IDA (part of epithelial cell; part of jejunum) PMID:16651389; IDA (part of epithelial cell; part of duodenum) PMID:16651389; IDA (part of epithelial cell; part of colon) PMID:16651389; IDA (part of epithelial cell; part of ileum) PMID:16651389
- Gja1 (gap junction protein, alpha 1): located in, IDA (part of lens epithelial cell) PMID:9620080
- Nsg1 (neuron specific gene family member 1): located in, IDA (part of hippocampus stratum radiatum) PMID:19063943
- Mpp4 (membrane protein, palmitoylated 4 (MAGUK p55 subfamily member 4)): located in, IDA (part of rod spherule) PMID:15914641
- Vangl2 (VANGL planar cell polarity 2): located in, IDA (part of auditory hair cell; part of organ of Corti) PMID:17433286; IDA PMID:20473291
- Mtcl1 (microtubule crosslinking factor 1): is active in, IBA | located in, EXP PMID:23902687; IDA PMID:23902687; IEA
- Gpsm2 (G-protein signalling modulator 2 (AGS3-like, C. elegans)): located in, EXP PMID:26766442; IEA; ISO
- Tmem114 (transmembrane protein 114): located in, EXP PMID:21689651; IEA
- Ppl (periplakin): located in, EXP PMID:22841549; IEA
- Iqgap1 (IQ motif containing GTPase activating protein 1): located in, IDA (part of mammary gland epithelial cell) PMID:18604197
- Ctnnb1 (catenin beta 1): located in, IDA (part of colon epithelium) PMID:15645444; ISO; IEA
- Numa1 (nuclear mitotic apparatus protein 1): located in, EXP PMID:26766442; IEA
- C1qtnf5 (C1q and tumor necrosis factor related protein 5): located in, IDA (part of pigmented ciliary epithelial cell; part of ciliary epithelium) PMID:17122142
- Epcam (epithelial cell adhesion molecule): is active in, IBA | located in, ISS; IEA; ISO
- Fzd3 (frizzled class receptor 3): located in, IDA PMID:20473291
- Tacstd2 (tumor-associated calcium signal transducer 2): is active in, IBA | located in, IDA PMID:22194864
- Tbcd (tubulin-specific chaperone d): is active in, IBA | located in, ISS; IEA
- Anxa1 (annexin A1): located in, IDA PMID:18802107; IEA
- Scn5a (sodium channel, voltage-gated, type V, alpha): located in, IDA (part of regular ventricular cardiac myocyte) PMID:21817159
- Ptpro (protein tyrosine phosphatase receptor type O): located in, IDA (part of podocyte) PMID:20633639
- Mpp7 (membrane protein, palmitoylated 7 (MAGUK p55 subfamily member 7)): located in, ISS; IEA
- Cldn13 (claudin 13): located in, IDA (part of epithelial cell; part of colon) PMID:16651389
- Cldn1 (claudin 1): located in, IDA (part of epithelial cell of pancreas; part of pancreas primordium) PMID:22275141; ISO; IEA
- Cldn12 (claudin 12): located in, IDA (part of epithelial cell; part of jejunum) PMID:16651389; IDA (part of epithelial cell; part of colon) PMID:16651389; IDA (part of epithelial cell; part of ileum) PMID:16651389
- Dvl2 (dishevelled segment polarity protein 2): located in, IDA (part of cochlear inner hair cell; part of cochlea) PMID:23533177
- Dlg1 (discs large MAGUK scaffold protein 1): located in, IDA (part of epithelial cell; part of metanephros) PMID:16105026; ISO; IEA
- Cldn7 (claudin 7): located in, IDA (part of epithelial cell of pancreas; part of pancreas primordium) PMID:22275141; IDA (part of epithelial cell of pancreas; part of pancreatic duct) PMID:22275141; IDA (part of pancreatic acinar cell; part of pancreatic duct) PMID:22275141; IDA (part of pancreatic ductal cell; part of pancreatic duct) PMID:22275141; 1 more
- Slc30a5 (solute carrier family 30 (zinc transporter), member 5): located in, IDA PMID:17101726; IEA
- Vangl1 (VANGL planar cell polarity 1): located in, IDA (part of basal cell of epidermis) PMID:22935613
- Arl2 (ADP-ribosylation factor-like 2): located in, ISS

Genes annotated directly: located in, ISO (16):
- Akap7 (A kinase anchor protein 7)
- Ank3 (ankyrin 3, epithelial)
- Apc (APC, WNT signaling pathway regulator)
- Cdh1 (cadherin 1)
- Ceacam2 (CEA cell adhesion molecule 2)
- Dsg1a (desmoglein 1 alpha)
- Dsg1b (desmoglein 1 beta)
- Dsg1c (desmoglein 1 gamma)
- Dsg2 (desmoglein 2)
- Gjb1 (gap junction protein, beta 1)
- Gjb2 (gap junction protein, beta 2)
- Jup (junction plakoglobin)
- Myh9 (myosin, heavy polypeptide 9, non-muscle)
- Myo1c (myosin IC)
- Ocln (occludin)
- Slc12a2 (solute carrier family 12, member 2)

Genes annotated directly: located in, IEA; ISO (12):
Atp1b2, Atp1b1, Kcnb1, Coro1c, Slc6a9, Nkd2, Slc16a3, Atp1a1, Slc16a1, Dvl1, Gna12, Abcc1

Genes annotated directly: located in, ISS; IEA; ISO (6):
- Ceacam1 (CEA cell adhesion molecule 1)
- Mark2 (MAP/microtubule affinity regulating kinase 2)
- Ppp2r1a (protein phosphatase 2, regulatory subunit A, alpha)
- Rab13 (RAB13, member RAS oncogene family)
- Slc22a1 (solute carrier family 22 (organic cation transporter), member 1)
- Slc26a7 (solute carrier family 26, member 7)

Genes annotated directly: located in, ISO; IEA (6):
Abcc6, Axin1, Cldn4, Cldn5, Drd2, Pkd1

GO term: lateral plasma membrane
The portion of the plasma membrane at the lateral side of the cell. In epithelial cells, lateral plasma membranes are on the sides of cells which lie at the interface of adjacent cells.
Identifier: GO:0016328
Parent terms: is a cellular anatomical structure; part of plasma membrane
